adenocarcinoma; carcinoma, squamous cell; esophageal neoplasms; lymphatic metastasis; neoplasm recurrence, local; oesophageal neoplasm; squamous cell carcinoma
Homo sapiens, Harmonizome dataset GAD Gene-Disease Associations

disease cluster belonging to disease group cancer (Genetic Association Database)

Set type: disease
Association: gene-disease associations curated from genetic association studies
Measurement: genetic association by data aggregation from genome-wide association and other genetic association studies

Genes (8):
CCND1, CXCL8, EGF, EGFR, KRAS, NRP1, PTGS2, VEGFA
